mediolateral intercalation
Danio rerio, Gene Ontology annotations

The interdigitation of cells along the mediolateral axis during gastrulation.

Identifier: GO:0060031
Parent terms: is a cell migration involved in gastrulation; part of convergent extension involved in gastrulation
Aspect: biological process
Evidence codes: IMP mutant phenotype

Genes annotated directly (3):
- rock2a (rho-associated, coiled-coil containing protein kinase 2a): acts upstream of or within, IMP PMID:12062050
- wnt11f2 (wnt 11, family member 2): acts upstream of or within, IMP PMID:10811221
- zbtb4 (zinc finger and BTB domain containing 4): acts upstream of or within, IMP PMID:20978132
